cellular response to platelet-derived growth factor stimulus (GO:0036120)
Mus musculus, miEAA, GO Annotations indirect mature

microRNAs (84):
mmu-miR-466f-3p, mmu-miR-466d-5p, mmu-miR-466p-5p, mmu-miR-294-3p, mmu-miR-295-3p, mmu-miR-511-3p, mmu-miR-466o-3p, mmu-miR-129-1-3p, mmu-miR-182-5p, mmu-miR-466m-3p, mmu-miR-146a-5p, mmu-miR-297a-5p, mmu-miR-17-5p, mmu-miR-302b-3p, mmu-miR-5125, mmu-miR-143-3p, mmu-miR-9-5p, mmu-miR-223-3p, mmu-miR-148b-3p, mmu-miR-3093-5p, mmu-miR-302a-3p, mmu-miR-297c-5p, mmu-miR-466i-5p, mmu-miR-1971, mmu-miR-301b-3p,
mmu-miR-1896, mmu-miR-105, mmu-miR-324-3p, mmu-miR-7b-5p, mmu-miR-466l-5p, mmu-miR-129-2-3p, mmu-let-7e-5p, mmu-miR-27a-3p, mmu-miR-203-3p, mmu-miR-3110-5p, mmu-miR-362-3p, mmu-miR-1198-5p, mmu-miR-741-3p, mmu-miR-1a-3p, mmu-miR-544-3p, mmu-miR-302d-3p, mmu-miR-329-3p, mmu-miR-712-5p, mmu-miR-145a-5p, mmu-miR-152-3p, mmu-miR-3085-3p, mmu-miR-466p-3p, mmu-miR-291a-3p, mmu-miR-1960, mmu-miR-466e-5p,
mmu-miR-669n, mmu-miR-15a-5p, mmu-miR-340-5p, mmu-miR-31-5p, mmu-miR-148a-3p, mmu-miR-5101, mmu-miR-27b-3p, mmu-miR-150-5p, mmu-miR-539-5p, mmu-miR-466a-5p, mmu-miR-425-5p, mmu-miR-1894-5p, mmu-miR-136-5p, mmu-miR-3064-5p, mmu-miR-669c-5p, mmu-miR-410-3p, mmu-miR-129-5p, mmu-miR-5127, mmu-miR-1187, mmu-miR-134-5p, mmu-miR-3097-5p, mmu-miR-466c-3p, mmu-miR-1981-5p, mmu-miR-706, mmu-miR-297b-5p,
mmu-miR-1b-5p, mmu-miR-3098-3p, mmu-miR-1904, mmu-miR-677-5p, mmu-miR-466b-3p, mmu-miR-466k, mmu-miR-344e-3p, mmu-miR-124-3p, mmu-miR-344d-3p
